Organism: Rattus norvegicus
Source: Gene Ontology annotations
Aspect: biological process
Evidence codes: IEA electronic annotation; ISO sequence orthology

Genes annotated directly (4):
- Blvra (biliverdin reductase A): acts upstream of or within, ISO
- Hhex (hematopoietically expressed homeobox): acts upstream of or within, ISO
- Nipbl (NIPBL, cohesin loading factor): involved in, IEA; ISO
- Sox17 (SRY-box transcription factor 17): acts upstream of or within, ISO

GO term: gallbladder development
The progression of the gallbladder over time, from its initial formation to the mature structure. The gallbladder is a cavitated organ that stores bile.
Identifier: GO:0061010
Parent terms: is a animal organ development; part of hepaticobiliary system development
